Organism: Homo sapiens
Source: ChEA3 tissue library, breast
Content: genes co-expressed with the factor in samples of this tissue

Co-expressed genes (300):
MED12L, ZFAND6, SEC14L5, FREM2, UBE2QL1, RAB31, TMEM164, DAZAP2, ELOVL7, SLC19A2, STK26, RNF6, EAF2, PAIP2, CDC42SE2, ARMCX3, CIMIP4, NT5C3A, RGS6, TPT1P4, ZBTB14, ARL15, NXT2, RAP1B, CCT6A2P,
SH3BGRL2, YPEL5, TLK1, IRAG2, RHOXF1P3, P2RY10, PIP4K2A, RP3-370M22.8, SAXO6, RNF11, EZHIP, MAX, PRUNE1, KIF2A, RP11-206L10.8, MLH3, TXNL4B, VAMP7, DENND4A, DAPP1, BIN2, TM6SF1, PPM1A, SECISBP2, FYB1,
VWA8, PLEK, MTRNR2L7, ARMC8, NFE2, KLHL28, COQ10B, MBNL3, P2RY12, RAB37, VMO1, TNFSF4, CNST, TAL1, GFI1B, ACRBP, HEMGN, MEIS1, RGS18, AL356053.1, MPIG6B, CXCR2P1, SYBU, AL078584.1, P2RX1,
GRAP2, RP11-1180F24.1, PPBPP2, PTCRA, CLEC1B, SELP, LIMS1, SMIM5, AC007906.1, PF4, LSMEM1, ALOX12, ENKUR, LY6G6F, PIP4P2, CGRRF1, BEND2, GP1BA, GATA1, NCOA4, UBL3, RCHY1, PIK3CG, CMTM5, SLC9A9,
GCOM1, TREML1, RAB39B, TMEM140, SLFN14, PTP4A2P2, ANKRD55, MPZL3, CFAP161, CRBN, MOB1A, TUBB1, GCSAML, DDX11L10, EFHC2, OST4, NAT8B, VN1R110P, MCEMP1, PGRMC1, MAP3K7CL, TRIM40, ZNF267, FGFR1OP2, HBQ1,
DCLRE1A, GP6, FAM81B, CRYL1, CGGBP1, ASS1P1, PDCD10, RUFY1, PCGF5, UBE2Q2, TBPL1, SUSD1, RP11-578F21.9, PLA2G12A, CMTM2, OR2B2, GGTA1P, PIP5K1B, F13A1, PPBP, MINDY1, STXBP3, LYSMD3, BANK1, KIF28P,
RRM2P3, SNCA, CLEC12A, CAVIN2, XK, MAPK6, WHAMMP2, ARMCX6, RP11-142C4.5, CLC, MNDA, EPB41, GLYATL1P1, MFSD1, GCA, CCDC175, PVALB, SPX, MBNL1, SNAP23, CD244, JAK2, GP9, MAML3, OR2B6,
MORC1, GNG8, THEM5, XXBAC-BPG32J3.20, PXT1, ANKDD1B, ZMYM5, LY6G6D, TSC22D1, PCDHA6, RAB30, DDX11L9, CABP5, PKHD1L1, PTGS1, ACER2, USP12, MMRN1, DNM3, FRMD3, TBC1D15, LGALSL, FTH1P11, DOK2, ACCSL,
ARMC3, GUCY1B1, SHOC2, GABARAPL2, MPL, GET1, GPR18, RGS10, EMC3, RP11-550F7.1, SMOX, CTD-3214H19.16, RAB4A, PKIB, DAMA-236L13.19, SCGB1C1, GNAZ, H2AC6, WDR44, RP11-544M22.13, RAB33A, MTM1, DYNLT3, HACD4, AFTPH,
PRKCB, TRPM7, TRPC2, SUCNR1, PPP1R2P1, MPP1, H4C9, FCER1G, CCDC7, ERV3-1, TBXAS1, SPPL2A, RAB11A, CTD-3092A11.1, AC006116.27, TTC33, ZMYND12, H1-6, ZNF718, NCBP2L, TRIM58, GLYATL1P2, ZNF271P, FERMT3, USP15,
HIPK1, EPS15, PDE6H, TRBV28, CPNE4, RP11-798K23.5, E2F6P4, RP11-632K20.2, LOC100421166, PF4V1, GSTA6P, COG3, ZFAND1, NT5C3AP1, TPT1, RYBP, HSD17B3, CARD16, STON2, PSTPIP2, SPOPL, EFCAB13, FAM30B, H2BC9, NT5M,
SCGB1C2, SMG1P2, ISCA1, CD226, AC093616.4, LIPC, NRGN, LRRC37A16P, H3C10, ENOX2, P2RY1, LYPLAL1, ITGB3, DDX11L2, RP11-632K20.7, TMEM185A, ZBTB1, SLC35D3, E2F6, TLR5, MFSD2B, WIPF1, PLEKHA8P1, LY6G6E, MFAP3L

Transcription factor: ELF1 (E74 like ETS transcription factor 1)
